# DMBX1 (diencephalon/mesencephalon homeobox 1)

Organism: Homo sapiens
Source: ChEA3 tissue library, endocrine glands
Content: genes co-expressed with the factor in samples of this tissue

Co-expressed genes (300):
RP11-553N16.1, RPS4XP17, RPL21P33, GAPDHP72, EEF1A1P10, NME4, REEP6, C5AR2, RPL21P8, KIRREL3, DAPK1, KCNA7, SH2D3C, MTND2P16, BCL2L14, AC004453.8, MLKL, MTND5P9, PODNL1, IRGM, IGHVII-44-3, LTO1, RTBDN, NRN1L, RP1-228H13.1,
HHIPL1, RP11-9D8.1, SLC6A4, RPS12P26, RPL23AP74, FAM47B, MTHFD2P2, COX4I1P2, EEF1GP3, DAOA, CYP51A1P1, RP11-613F7.1, GOLGA6L1, EEF1GP7, SPACA9, RP11-111F16.2, LDHAL6A, RP4-803A2.1, ST13P15, SLC7A10, H3P36, RP11-797H7.1, HSPB2-C11orf52, HSPB2, GAPDHP62,
CMPK2, ARF1P2, ALOX15, RP11-7D5.2, RP11-330L19.2, RP11-57C19.2, PHACTR3, RP3-403A15.5, MTCO2P2, GLIPR1L2, AC092933.4, NDNF, SDR42E1, CYP2R1, SPATA31C1, RP13-198D9.4, TCF7L2, TMC7, CADPS, TIMM10B, RPS27P29, TMPRSS7, GIPC2, ANAPC13, TMEM239,
FOXI3, MDGA1, TPK1, RP11-294O2.1, MAS1, UBE2F-SCLY, RAB42, ZNF670-ZNF695, BCL7A, AP2S1, ZNF114, CCT8P1, NPC1L1, ACOT13, SHISAL2A, ZFR2, MAMDC4, VWA2, RASA2, CA6, PPIL6, PSMG4, DENND2A, HSPE1P10, SMIM11,
GAPDHP68, PRSS27, GTPBP3, CFAP20DC, DNAJC18, MPP4, REEP2, PHPT1, PAQR7, AP005901.1, TMEM130, MT3, APOF, RPP38, GDF9, NAGPA, ROMO1, DSN1, POLR2J4, LYRM9, UBE2V2, CTF1, MTND1P9, SLC30A3, FOLH1,
C6orf141, TYW5, ZBP1, RP4-701O16.5, C9orf72, FMO3, RP5-961K14.2, CPT1C, ABCB9, LANCL3, AC098614.2, CMSS1, EEF1A1P7, SCN3B, SPATA2L, C2orf92, NUP42, SIRPB2, ANKUB1, ZNF583, ABHD1, RPL3P12, CTRC, ITK, RABAC1,
GDF5-AS1, KLHL33, POLR3K, IGF2BP1, FSD1L, HERPUD2, CTC-543D15.1, PDE6A, JTB, CCDC196, RAB3IP, LLPH, FAM227A, ZNF366, EEF1A1P8, PLEK2, TSPAN10, DYNC1I2, TCERG1, CARD14, CISD3, RCSD1, PIWIL2, TMEM217, RPL21P135,
RPL7P47, WNT9B, JHY, REXO1L1P, SPNS2, PPIF, FTH1P3, TUSC3, NLGN3, OR1AB1P, UQCRQ, RP11-544A12.5, RP11-467J12.4, ADGRF2P, APRT, AL354822.1, PRND, NLRC3, SNCAIP, ANKEF1, USP9YP4, SMUG1, RP11-777J24.1, GEMIN2, NDUFB6,
OPRD1, RP5-1000K24.2, METTL22, TP53INP2, TM7SF2, METTL16, PEX16, SEPTIN6, KB-1980E6.2, STARP1, STX5, ERGIC3, CD3G, PAOX, RP11-515E23.1, PITPNM3, AP4S1, MIF, RPL3P2, PEAK3, BOLA3, SEC14L4, BAIAP2L1, CXCR2, CYP20A1,
MTCL1, DYNC2LI1, ABCC10, MYO18A, TRIM46, BEND2, MS4A10, GNRHR2, CCT8, LRRTM1, ARHGEF28, TRIM7, COA8, UPB1, ZNF19, WDR55, MDK, ABCA17P, RP11-889L3.1, POLR2L, CTB-134H23.3, RPL3P6, NDUFA1, NPM1P34, LIN7B,
EFCAB5, ZNF527, TMEM213, ZNF432, LRMDA, LRP3, GAL3ST4, HRG, CCDC198, DENND2C, TRAPPC2B, FOXRED2, SIDT1, KRT42P, KCNV1, CRCP, THOC5, NOL12, CTC-451P13.1, ELOB, BLOC1S3, MTATP8P1, SGSM1, TIGAR, ZNF879,
PSMC6, EIF4EBP2, MTRNR2L3, QNG1, RHBG, SYT16, SPTSSA, AL354828.2, PRELID2, LSM11, MTCO1P22, NPM1P18, NCF1, FRMPD1, MRPS15, TMA16, LHFPL5, EEF1A1P12, ZNHIT1, CTD-2542C24.2, CDHR4, EXOSC2, RPLP0P2, PROSER3, RSKR
